Organism: Homo sapiens
Source: miEAA, NPInter mature

microRNAs (81):
- hsa-miR-1-3p
- hsa-miR-103a-2-5p
- hsa-miR-107
- hsa-miR-1246
- hsa-miR-126-3p
- hsa-miR-1266-5p
- hsa-miR-1275
- hsa-miR-1302
- hsa-miR-1303
- hsa-miR-130a-3p
- hsa-miR-135b-5p
- hsa-miR-136-3p
- hsa-miR-140-3p
- hsa-miR-144-3p
- hsa-miR-145-3p
- hsa-miR-146a-3p
- hsa-miR-146b-3p
- hsa-miR-153-3p
- hsa-miR-154-3p
- hsa-miR-186-3p
- hsa-miR-190a-5p
- hsa-miR-19b-1-5p
- hsa-miR-203a-3p
- hsa-miR-206
- hsa-miR-208a-3p
- hsa-miR-208b-3p
- hsa-miR-2113
- hsa-miR-2115-3p
- hsa-miR-218-1-3p
- hsa-miR-218-2-3p
- hsa-miR-219a-1-3p
- hsa-miR-223-3p
- hsa-miR-23a-3p
- hsa-miR-23b-3p
- hsa-miR-23c
- hsa-miR-27a-3p
- hsa-miR-27b-3p
- hsa-miR-29b-2-5p
- hsa-miR-301a-3p
- hsa-miR-301b-3p
- hsa-miR-3065-3p
- hsa-miR-3146
- hsa-miR-3148
- hsa-miR-3155a
- hsa-miR-3199
- hsa-miR-3201
- hsa-miR-33a-3p
- hsa-miR-340-5p
- hsa-miR-34a-3p
- hsa-miR-34c-5p
- hsa-miR-4278
- hsa-miR-429
- hsa-miR-4298
- hsa-miR-4307
- hsa-miR-4312
- hsa-miR-452-3p
- hsa-miR-454-3p
- hsa-miR-487a-3p
- hsa-miR-495-3p
- hsa-miR-499a-3p
- hsa-miR-506-3p
- hsa-miR-516a-3p
- hsa-miR-516b-3p
- hsa-miR-5195-3p
- hsa-miR-532-3p
- hsa-miR-539-5p
- hsa-miR-548d-3p
- hsa-miR-548x-3p
- hsa-miR-561-3p
- hsa-miR-570-3p
- hsa-miR-603
- hsa-miR-607
- hsa-miR-613
- hsa-miR-625-3p
- hsa-miR-633
- hsa-miR-675-3p
- hsa-miR-7-1-3p
- hsa-miR-7-2-3p
- hsa-miR-744-3p
- hsa-miR-943
- hsa-miR-944

microRNA set: STAM2
